Organism: Homo sapiens
Source: miEAA, NPInter mature

microRNAs (43):
- hsa-miR-106a-3p
- hsa-miR-10a-3p
- hsa-miR-10b-3p
- hsa-miR-125a-3p
- hsa-miR-125b-5p
- hsa-miR-127-5p
- hsa-miR-1306-3p
- hsa-miR-135b-5p
- hsa-miR-146a-3p
- hsa-miR-146b-5p
- hsa-miR-149-3p
- hsa-miR-184
- hsa-miR-212-5p
- hsa-miR-22-3p
- hsa-miR-299-3p
- hsa-miR-30b-3p
- hsa-miR-30d-3p
- hsa-miR-30e-3p
- hsa-miR-3167
- hsa-miR-324-3p
- hsa-miR-331-3p
- hsa-miR-340-5p
- hsa-miR-3529-5p
- hsa-miR-370-3p
- hsa-miR-378a-5p
- hsa-miR-378b
- hsa-miR-378c
- hsa-miR-378d
- hsa-miR-378e
- hsa-miR-378h
- hsa-miR-378i
- hsa-miR-379-3p
- hsa-miR-410-3p
- hsa-miR-422a
- hsa-miR-4319
- hsa-miR-551a
- hsa-miR-551b-5p
- hsa-miR-615-3p
- hsa-miR-665
- hsa-miR-6893-3p
- hsa-miR-7153-5p
- hsa-miR-760
- hsa-miR-876-5p

microRNA set: BX322557.10
